Gene set: pineal gland development (GO:0021982)
Species: Danio rerio
Database: FishEnrichr library GO Biological Process GeneRIF Predicted zscore
Set type: genes predicted for the term from their co-expression with genes already linked to it

Genes (58):
ascl1a, asic4b, bmper, bsx, camk1gb, cdkn1ca, cdon, cep290, chrna6, clu, crb1, crb2a, ctnnb1, dbx1b, dclk2a, dla, elovl4b, ep300b, esama, ewsr1a, fezf2, fgf16, fli1, gata1a, gjd2b,
gnb5b, hs3st3l, isl1a, itgb8, jam3b, kcnn1b, kita, lgr4, lhx4, lrp2a, lrp5, myo1b, nog2, notch3, nr2f1a, opn1lw1, opn4.1, otpb, otx2b, pde6c, pitx3, ptmab, qtman, rbp3, rho,
six3b, sox4a, stra6, tet3, tnr, unc119a1, wnt3a, zbtb33
